Compound: NSC-180246
Species: Homo sapiens
Database: DGIdb

Targets (11):
- ADAMTSL4-AS1 (ADAMTSL4 antisense RNA 1): DTC
- APBA1 (amyloid beta precursor protein binding family A member 1): DTC
- APEX1 (apurinic/apyrimidinic endodeoxyribonuclease 1): DTC
- BAZ2B (bromodomain adjacent to zinc finger domain 2B): DTC
- CACNA1B (calcium voltage-gated channel subunit alpha1 B): DTC
- CTDSP1 (CTD small phosphatase 1): DTC
- L3MBTL1 (L3MBTL histone methyl-lysine binding protein 1): DTC
- POLB (DNA polymerase beta): DTC
- POLH (DNA polymerase eta): DTC
- POLK (DNA polymerase kappa): DTC
- RECQL (RecQ like helicase): DTC
